microRNA set: GO0005732 small nucleolar ribonucleoprotein complex
Species: Homo sapiens
Database: miEAA, miRWalk GO mature

microRNAs (16):
hsa-let-7b-5p hsa-miR-124-3p hsa-miR-151a-5p hsa-miR-16-5p hsa-miR-186-5p hsa-miR-221-3p hsa-miR-24-3p hsa-miR-25-3p hsa-miR-26b-5p hsa-miR-30c-5p hsa-miR-31-5p hsa-miR-324-3p hsa-miR-330-5p hsa-miR-615-3p hsa-miR-92a-3p hsa-miR-92b-3p
